Organism: Xenopus laevis
Source: Gene Ontology annotations
Aspect: biological process
Evidence codes: ISS sequence or structural similarity

Genes annotated directly (1):
- akt1.S (AKT serine/threonine kinase 1 S homeolog): acts upstream of or within, ISS

GO term: positive regulation of endothelial cell proliferation
Any process that activates or increases the rate or extent of endothelial cell proliferation.
Identifier: GO:0001938
Synonyms: up regulation of endothelial cell proliferation; up-regulation of endothelial cell proliferation; upregulation of endothelial cell proliferation
Parent terms: is a regulation of endothelial cell proliferation; is a positive regulation of epithelial cell proliferation
Regulates: positively regulates endothelial cell proliferation
